peroxidase activity
Xenopus laevis, Gene Ontology annotations

Catalysis of the reaction: a reduced substrate + ROOH = an oxidized substrate + ROH + H2O.

Identifier: GO:0004601
Synonyms: peroxidase reaction
Parent terms: is a antioxidant activity; is a oxidoreductase activity, acting on peroxide as acceptor
Child terms with annotated genes: catalase activity (5); glutathione peroxidase activity (9); phospholipid-hydroperoxide glutathione peroxidase activity (3); peroxiredoxin activity (11); lactoperoxidase activity (2)
Aspect: molecular function
Evidence codes: IEA electronic annotation

Genes annotated directly: enables, IEA (22):
gpx4.S, ptgs1.S, ptgs2.L, ptgs2.S, prdx2.L, prdx1.L, prdx6.L, gpx7.S, gpx3.S, gpx4.L, gpx8.L, gpx7.L, gpx8.S, prdx1.S, gpx3.L, mpo.S, epx.L, gpx1.L, pxdn.S, mpo.L, pxdn.L, prdx6.S

Further genes annotated to more specific terms (13):
- prdx3.S (peroxiredoxin 3 S homeolog)
- cat.2.S (catalase, gene 2 S homeolog)
- prdx3.L (peroxiredoxin 3 L homeolog)
- prdx5.S (peroxiredoxin 5 S homeolog)
- cat.3.S (catalase, gene 3 S homeolog)
- gstk1.S (glutathione S-transferase kappa 1 S homeolog)
- cat.2.L (catalase, gene 2 L homeolog)
- gstk1.L (glutathione S-transferase kappa 1 L homeolog)
- cat.L (catalase, gene 1 L homeolog)
- prdx4.S (peroxiredoxin 4 S homeolog)
- prdx4.L (peroxiredoxin 4 L homeolog)
- prdx5.L (peroxiredoxin 5 L homeolog)
- cat.3.L (catalase, gene 3 L homeolog)
